# CDC6

Organism: Homo sapiens
Source: Harmonizome dataset Pathway Commons Protein-Protein Interactions
Set type: interacting protein
Association: protein-protein associations from low-throughput or high-throughput protein-protein interaction data
Measurement: association by data aggregation

cell division cycle 6. The protein encoded by this gene is highly similar to Saccharomyces cerevisiae Cdc6, a protein essential for the initiation of DNA replication. This protein functions as a regulator at the early steps of DNA replication. It localizes in cell nucleus during cell cyle G1, but translocates to the cytoplasm at the start of S phase. The subcellular translocation of this protein during cell cyle is regulated through its phosphorylation by Cdks. Transcription of this protein was reported to be regulated in response to mitogenic signals through transcriptional control mechanism involving E2F proteins. [provided by RefSeq, Jul 2008] (NCBI Entrez Gene Database, 990)

Genes (59):
- POLE (DNA polymerase epsilon, catalytic subunit)
- MCM7 (minichromosome maintenance complex component 7)
- POLE2 (DNA polymerase epsilon 2, accessory subunit)
- PPP2R3A (protein phosphatase 2 regulatory subunit B''alpha)
- RPS27A (ribosomal protein S27a)
- CCNA2 (cyclin A2)
- ATR (ATR checkpoint kinase)
- MCM8 (minichromosome maintenance 8 homologous recombination repair factor)
- B3GALNT1 (beta-1,3-N-acetylgalactosaminyltransferase 1 (Globoside blood group))
- CDC14A (cell division cycle 14A)
- BCLAF1 (BCL2 associated transcription factor 1)
- MYC (MYC proto-oncogene, bHLH transcription factor)
- ORC5 (origin recognition complex subunit 5)
- MAX (MYC associated transcriptional regulator X)
- HUWE1 (HECT, UBA and WWE domain containing E3 ubiquitin protein ligase 1)
- CCNA1 (cyclin A1)
- CDC20 (cell division cycle 20)
- MCM6 (minichromosome maintenance complex component 6)
- PRIM2 (DNA primase subunit 2)
- MCM10 (minichromosome maintenance 10 replication initiation factor)
- KAT7 (lysine acetyltransferase 7)
- PLK1 (polo like kinase 1)
- E2F1 (E2F transcription factor 1)
- ORC3 (origin recognition complex subunit 3)
- UBC (ubiquitin C)
- CDKN2A (cyclin dependent kinase inhibitor 2A)
- TAF1 (TATA-box binding protein associated factor 1)
- CDK1 (cyclin dependent kinase 1)
- ORC1 (origin recognition complex subunit 1)
- MCM2 (minichromosome maintenance complex component 2)
- CDKN1A (cyclin dependent kinase inhibitor 1A)
- PCNA (proliferating cell nuclear antigen)
- PRIM1 (DNA primase subunit 1)
- CCNE1 (cyclin E1)
- PSKH1 (protein serine kinase H1)
- FZR1 (fizzy and cell division cycle 20 related 1)
- CDK6 (cyclin dependent kinase 6)
- ATRIP (ATR interacting protein)
- CCNB1 (cyclin B1)
- POLA1 (DNA polymerase alpha 1, catalytic subunit)
- TERF1 (telomeric repeat binding factor 1)
- PPP2R3B (protein phosphatase 2 regulatory subunit B''beta)
- AKAP8L (A-kinase anchoring protein 8 like)
- ORC6 (origin recognition complex subunit 6)
- CCL2 (C-C motif chemokine ligand 2)
- UBE2K (ubiquitin conjugating enzyme E2 K)
- ORC2 (origin recognition complex subunit 2)
- MCM3 (minichromosome maintenance complex component 3)
- CDK2 (cyclin dependent kinase 2)
- CDKN1B (cyclin dependent kinase inhibitor 1B)
- ATM (ATM serine/threonine kinase)
- POLA2 (DNA polymerase alpha 2, accessory subunit)
- RB1 (RB transcriptional corepressor 1)
- HNF4A (hepatocyte nuclear factor 4 alpha)
- UBB (ubiquitin B)
- JMY (junction mediating and regulatory protein, p53 cofactor)
- CDT1 (chromatin licensing and DNA replication factor 1)
- CDK4 (cyclin dependent kinase 4)
- BMI1 (BMI1 proto-oncogene, polycomb ring finger)

Link: http://www.ncbi.nlm.nih.gov/gene/990
